Organism: Xenopus tropicalis
Source: Gene Ontology annotations
Aspect: biological process
Evidence codes: IBA biological aspect of ancestor; IEA electronic annotation

Genes annotated directly (6):
- gphn (gephyrin): acts upstream of or within, IEA | involved in, IBA
- LOC105945135 (molybdopterin synthase catalytic subunit): acts upstream of or within, IEA
- mocos (molybdenum cofactor sulfurase): acts upstream of or within, IEA
- mocs1 (molybdenum cofactor synthesis 1): acts upstream of or within, IEA | involved in, IBA
- mocs2 (molybdenum cofactor synthesis 2): acts upstream of or within, IEA | involved in, IBA
- mocs3 (molybdenum cofactor synthesis 3): acts upstream of or within, IEA

GO term: Mo-molybdopterin cofactor biosynthetic process
The chemical reactions and pathways resulting in the formation of the Mo-molybdopterin cofactor, essential for the catalytic activity of some enzymes. The cofactor consists of a mononuclear molybdenum (Mo) ion coordinated by one or two molybdopterin ligands.
Identifier: GO:0006777
Synonyms: Mo-molybdopterin cofactor anabolism; Mo-molybdopterin cofactor biosynthesis; Mo-molybdopterin cofactor formation; Mo-molybdopterin cofactor synthesis; Moco biosynthesis; Moco biosynthetic process
Parent terms: is a Mo-molybdopterin cofactor metabolic process; is a molybdopterin cofactor biosynthetic process
